ATP metabolic process
Pseudomonas aeruginosa PAO1, Gene Ontology annotations

The chemical reactions and pathways involving ATP, adenosine triphosphate, a universally important coenzyme and enzyme regulator.

Identifier: GO:0046034
Synonyms: ATP metabolism
Parent terms: is a nucleoside triphosphate metabolic process; is a purine ribonucleotide metabolic process; is a purine ribonucleoside triphosphate metabolic process
Child terms with annotated genes: glycolytic process (10); ATP biosynthetic process (10)
Aspect: biological process
Evidence codes: IEA electronic annotation

Genes annotated directly (3):
- atpA (ATP synthase subunit alpha): involved in, IEA
- atpD (ATP synthase subunit beta): involved in, IEA
- PA1697 (type III secretion system ATPase): involved in, IEA

Further genes annotated to more specific terms (17):
atpB, atpC, atpE, atpF, atpG, atpH, eno, fda, fliI, gap, glk, pgi, pgk, pgm, pykA, pykF, tpiA
